Positive Regulation of Tumor Necrosis Factor Superfamily Cytokine Production (GO:1903557)
Homo sapiens, Enrichr library GO Biological Process 2026

Set type: genes annotated to a Gene Ontology biological process
Resource: http://www.geneontology.org/

Genes (102):
- ADAM10 (ADAM metallopeptidase domain 10)
- ADAM17 (ADAM metallopeptidase domain 17)
- ADAM8 (ADAM metallopeptidase domain 8)
- AGER (advanced glycosylation end-product specific receptor)
- APP (amyloid beta precursor protein)
- ARFGEF2 (ARF guanine nucleotide exchange factor 2)
- ARHGEF2 (Rho/Rac guanine nucleotide exchange factor 2)
- AZU1 (azurocidin 1)
- BCL10 (BCL10 immune signaling adaptor)
- C1QTNF4 (C1q and TNF related 4)
- CCL19 (C-C motif chemokine ligand 19)
- CCL3 (C-C motif chemokine ligand 3)
- CCR2 (C-C motif chemokine receptor 2)
- CD14 (CD14 molecule)
- CD2 (CD2 molecule)
- CD86 (CD86 molecule)
- CLEC7A (C-type lectin domain containing 7A)
- CLU (clusterin)
- CYBA (cytochrome b-245 alpha chain)
- DDT (D-dopachrome tautomerase)
- DHX9 (DExH-box helicase 9)
- EPHB2 (EPH receptor B2)
- FADD (Fas associated via death domain)
- FCGR1A (Fc gamma receptor Ia)
- FCGR2A (Fc gamma receptor IIa)
- FCGR2B (Fc gamma receptor IIb)
- FCGR2C (Fc gamma receptor IIc (gene/pseudogene))
- FCGR3A (Fc gamma receptor IIIa)
- FRMD8 (FERM domain containing 8)
- FZD5 (frizzled class receptor 5)
- HAVCR2 (hepatitis A virus cellular receptor 2)
- HLA-E (major histocompatibility complex, class I, E)
- HMGB1 (high mobility group box 1)
- HSPB1 (heat shock protein family B (small) member 1)
- IFIH1 (interferon induced with helicase C domain 1)
- IFNG (interferon gamma)
- IFNGR1 (interferon gamma receptor 1)
- IL12B (interleukin 12B)
- IL17A (interleukin 17A)
- IL17F (interleukin 17F)
- IL1A (interleukin 1 alpha)
- IL23A (interleukin 23 subunit alpha)
- IL33 (interleukin 33)
- IL6 (interleukin 6)
- ISL1 (ISL LIM homeobox 1)
- JAK2 (Janus kinase 2)
- LBP (lipopolysaccharide binding protein)
- LGALS9 (galectin 9)
- LILRA2 (leukocyte immunoglobulin like receptor A2)
- LILRA5 (leukocyte immunoglobulin like receptor A5)
- LPL (lipoprotein lipase)
- LY96 (lymphocyte antigen 96)
- MAVS (mitochondrial antiviral signaling protein)
- MIF (macrophage migration inhibitory factor)
- MMP8 (matrix metallopeptidase 8)
- NOD2 (nucleotide binding oligomerization domain containing 2)
- NRDC (nardilysin convertase)
- OAS1 (2'-5'-oligoadenylate synthetase 1)
- OAS2 (2'-5'-oligoadenylate synthetase 2)
- OAS3 (2'-5'-oligoadenylate synthetase 3)
- ORM1 (orosomucoid 1)
- ORM2 (orosomucoid 2)
- PF4 (platelet factor 4)
- PLCG2 (phospholipase C gamma 2)
- PSEN1 (presenilin 1)
- PSMA1 (proteasome 20S subunit alpha 1)
- PSMA2 (proteasome 20S subunit alpha 2)
- PSMA3 (proteasome 20S subunit alpha 3)
- PSMA4 (proteasome 20S subunit alpha 4)
- PSMA5 (proteasome 20S subunit alpha 5)
- PSMA6 (proteasome 20S subunit alpha 6)
- PSMA7 (proteasome 20S subunit alpha 7)
- PSMB1 (proteasome 20S subunit beta 1)
- PSMB10 (proteasome 20S subunit beta 10)
- PSMB2 (proteasome 20S subunit beta 2)
- PSMB3 (proteasome 20S subunit beta 3)
- PSMB4 (proteasome 20S subunit beta 4)
- PSMB8 (proteasome 20S subunit beta 8)
- PSMB9 (proteasome 20S subunit beta 9)
- PTPN11 (protein tyrosine phosphatase non-receptor type 11)
- PTPRC (protein tyrosine phosphatase receptor type C)
- PTPRJ (protein tyrosine phosphatase receptor type J)
- PYCARD (PYD and CARD domain containing)
- RIGI (RNA sensor RIG-I)
- RIPK1 (receptor interacting serine/threonine kinase 1)
- SETD4 (SET domain containing 4)
- SPHK2 (sphingosine kinase 2)
- SPN (sialophorin)
- STAT3 (signal transducer and activator of transcription 3)
- SYK (spleen associated tyrosine kinase)
- TGFB1 (transforming growth factor beta 1)
- THBS1 (thrombospondin 1)
- TIRAP (TIR domain containing adaptor protein)
- TLR1 (toll like receptor 1)
- TLR2 (toll like receptor 2)
- TLR3 (toll like receptor 3)
- TLR4 (toll like receptor 4)
- TLR9 (toll like receptor 9)
- TNFRSF8 (TNF receptor superfamily member 8)
- TWIST1 (twist family bHLH transcription factor 1)
- TYROBP (transmembrane immune signaling adaptor TYROBP)
- WNT5A (Wnt family member 5A)
